Gene group: Bivalent Mical/EHBP Rab binding domain containing (BMERB)
Species: Homo sapiens
Database: HGNC gene groups
Description: References: PMID:27552051.
Identifier: HGNC group 1816

Members (8):
- MICALL1 (MICAL like 1)
- MICAL2 (microtubule associated monooxygenase, calponin and LIM domain containing 2)
- MICAL1 (microtubule associated monooxygenase, calponin and LIM domain containing 1)
- BMERB1 (bMERB domain containing 1)
- EHBP1 (EH domain binding protein 1)
- MICALL2 (MICAL like 2)
- MICAL3 (microtubule associated monooxygenase, calponin and LIM domain containing 3)
- EHBP1L1 (EH domain binding protein 1 like 1)
